Organism: Homo sapiens
Source: DSigDB
Evidence: Therapeutic Target Database

Inhibitor (4):
ADRA1A ADRA1B ADRA1D HTR1A

Antagonist (1):
HTR1A

Compound: Way 100135
